Structure: trunk mesenchyme
Species: Danio rerio
Database: Alliance of Genome Resources curated wild-type expression
Identifier: ZFA:0000081
Parent terms: is a mesenchyme
Child terms with annotated genes: paraxial mesoderm (823); lateral mesenchyme derived from mesoderm (3); intermediate mesenchyme (1); mesenchyme derived from trunk neural crest (2)
Aspect: zebrafish anatomy
Further genes annotated only to more specific terms: 824

Genes expressed here (10):
- cdh6 (cadherin 6): (Segmentation:14-19 somites, RNA in situ) PMID:16488669
- wt1a (WT1 transcription factor a): (Pharyngula:Prim-5, RNA in situ) PMID:17953490
- angpt1 (angiopoietin 1): (Pharyngula:Prim-5, RNA in situ) PMID:11500985
- mmp2 (matrix metallopeptidase 2): (Pharyngula:Prim-15, RNA in situ) PMID:28416284; (Pharyngula:High-pec, RNA in situ) PMID:28416284; 2 more
- mfap2 (microfibril associated protein 2): (Pharyngula:Prim-5, RNA in situ) PMID:16469878
- eya1 (EYA transcriptional coactivator and phosphatase 1): (Segmentation:14-19 somites, RNA in situ)
- bmp4 (bone morphogenetic protein 4): (Pharyngula:Prim-5, RNA in situ) PMID:25429520
- fzd7b (frizzled class receptor 7b): (Segmentation:14-19 somites, RNA in situ)
- osr2 (odd-skipped related transciption factor 2): (Hatching:Long-pec, RNA in situ) PMID:23913342
- fgf24 (fibroblast growth factor 24): (Segmentation:14-19 somites, RNA in situ) PMID:19562753
